Organism: Schizosaccharomyces pombe
Source: Gene Ontology annotations
Aspect: cellular component
Evidence codes: EXP inferred from experiment; IDA direct assay

Genes annotated directly (11):
- ark1 (aurora kinase): is active in, IDA PMID:19965387; IDA (existence overlaps meiotic anaphase I) PMID:21920317
- cut7 (kinesin-5 family plus-end directed microtubule motor, bimC subfamily Cut7): is active in, IDA PMID:1538784
- plo1 (Polo kinase Plo1): is active in, IDA (existence overlaps meiosis I cell cycle phase) PMID:20826461; IDA (existence overlaps meiosis II cell cycle phase) PMID:20826461
- par1 (serine/threonine protein phosphatase PP2A regulatory subunit B-56 Par1): is active in, IDA PMID:19965387
- rec8: is active in, IDA PMID:19965387
- alp14 (microtubule polymerase alp14): is active in, EXP (existence overlaps meiotic M phase) PMID:34346498
- cdc13 (G2/M B-type cyclin Cdc13): is active in, IDA (existence overlaps meiotic metaphase I) PMID:15791259; IDA (existence overlaps meiotic anaphase I) PMID:15791259; IDA (existence overlaps meiotic metaphase II) PMID:15791259
- cut2 (securin cut2): is active in, IDA (existence overlaps meiotic metaphase I) PMID:14532136; IDA (existence overlaps meiotic metaphase II) PMID:14532136
- sgo1 (shugoshin Sgo1): is active in, IDA PMID:19965387
- cdc2 (cyclin-dependent protein kinase Cdk1/Cdc2): is active in, IDA (existence overlaps meiotic metaphase I) PMID:12606573
- sgo2 (shugoshin Sgo2): is active in, IDA PMID:19965387

Further genes annotated to more specific terms (12):
ase1, bir1, dhc1, klp2, klp9, pkl1, sad1, sec2, sec8, sid4, syb1, ypt3

GO term: meiotic spindle
A spindle that forms as part of meiosis. Several proteins, such as budding yeast Spo21p, fission yeast Spo2 and Spo13, and C. elegans mei-1, localize specifically to the meiotic spindle and are absent from the mitotic spindle.
Identifier: GO:0072687
Parent terms: is a spindle
Child terms with annotated genes: meiotic spindle pole (10); meiotic spindle midzone (4); meiotic spindle astral microtubule (1)
